positive regulation of canonical Wnt signaling pathway
Rattus norvegicus, Gene Ontology annotations

Any process that increases the rate, frequency, or extent of the Wnt signaling pathway through beta-catenin, the series of molecular signals initiated by binding of a Wnt protein to a frizzled family receptor on the surface of the target cell, followed by propagation of the signal via beta-catenin, and ending with a change in transcription of target genes.

Identifier: GO:0090263
Synonyms: positive regulation of canonical Wnt receptor signaling pathway; positive regulation of canonical Wnt receptor signalling pathway; positive regulation of canonical Wnt-activated signaling pathway; positive regulation of Wnt receptor signaling pathway through beta-catenin
Parent terms: is a positive regulation of Wnt signaling pathway; is a regulation of canonical Wnt signaling pathway
Regulates: positively regulates canonical Wnt signaling pathway
Aspect: biological process
Evidence codes: IBA biological aspect of ancestor; IEA electronic annotation; IGI genetic interaction; IMP mutant phenotype; ISO sequence orthology; ISS sequence or structural similarity

Genes annotated directly (12):
- Gpc3 (glypican 3): involved in, ISS; IBA; ISO
- Lgr4 (leucine-rich repeat-containing G protein-coupled receptor 4): involved in, ISS; IEA; ISO
- Lgr5 (leucine rich repeat containing G protein coupled receptor 5): involved in, ISS; IBA; IEA; ISO
- Map3k1 (mitogen-activated protein kinase kinase kinase 1): involved in, IMP PMID:20128690
- Mir145 (microRNA 145): involved in, IGI with Dab2 (part of cellular response to transforming growth factor beta stimulus) PMID:21762377
- Nrarp (Notch-regulated ankyrin repeat protein): acts upstream of or within, ISO | involved in, IBA
- Sema5a (semaphorin 5A): involved in, ISS (has input UniProtKB:Q02248); ISO
- Sfrp2 (secreted frizzled-related protein 2): acts upstream of or within, ISO | involved in, IGI with UniProtKB:P27467 PMID:24080158; IEA; ISO
- Smad3 (SMAD family member 3): involved in, IMP PMID:20097766
- Tgfb1 (transforming growth factor, beta 1): acts upstream of, ISO | involved in, IEA; ISO
- Wnt3a (Wnt family member 3A): acts upstream of or within, ISO | involved in, IEA; ISO
- Zbed3 (zinc finger, BED-type containing 3): acts upstream of or within, ISO | involved in, IBA

Genes annotated directly: involved in, IBA; IEA; ISO (6):
Fam53b, Plekha4, Rspo1, Tmem198, Tnks2, Usp8

Genes annotated directly: acts upstream of or within, ISO (20):
Fgf10 Csnk1e Src Nle1 Sulf2 Rbpj Ctdnep1 Dlx5 Rspo2 Yap1 Fgf9 Sfrp4 Eda Fgfr2 Fgfr3 Fgf2 Rspo3 Ttc21b Wnt10b Aspm

Genes annotated directly: involved in, ISO (37):
- Tmem9 (transmembrane protein 9)
- Wdr48 (WD repeat domain 48)
- Hhex (hematopoietically expressed homeobox)
- Pou5f1 (POU class 5 homeobox 1)
- Daam2 (dishevelled associated activator of morphogenesis 2)
- Lrrk1 (leucine-rich repeat kinase 1)
- Nfkb1 (nuclear factor kappa B subunit 1)
- Ror2 (receptor tyrosine kinase-like orphan receptor 2)
- Jrk (Jrk helix-turn-helix protein)
- Mir26a1 (microRNA 26a-1)
- Pin1 (peptidylprolyl cis/trans isomerase, NIMA-interacting 1)
- Ilk (integrin-linked kinase)
- Sfrp1 (secreted frizzled-related protein 1)
- Zeb2 (zinc finger E-box binding homeobox 2)
- Dapk3 (death-associated protein kinase 3)
- Ruvbl1 (RuvB-like AAA ATPase 1)
- Sox4 (SRY-box transcription factor 4)
- Egfr (epidermal growth factor receptor)
- Cdh3 (cadherin 3)
- Ddx3x (DEAD-box helicase 3, X-linked)
- Mir346 (microRNA 346)
- Tbl1x (transducin (beta)-like 1 X-linked)
- Spin4 (spindlin family, member 4)
- Gid8 (GID complex subunit 8 homolog)
- Egf (epidermal growth factor)
- Kank1 (KN motif and ankyrin repeat domains 1)
- Ppp2r3a (protein phosphatase 2, regulatory subunit B'', alpha)
- Prdm15 (PR/SET domain 15)
- Ube2b (ubiquitin-conjugating enzyme E2B)
- Tbl1xr1 (TBL1X/Y related 1)
- Dact1 (dishevelled-binding antagonist of beta-catenin 1)
- Scel (sciellin)
- Tnks (tankyrase)
- Wnk2 (WNK lysine deficient protein kinase 2)
- Caprin2 (caprin family member 2)
- Mir183 (microRNA 183)
- Wnk1 (WNK lysine deficient protein kinase 1)

Genes annotated directly: involved in, ISS; ISO (7):
Trpm4 Gskip Sbno1 Fzd9 Bmal1 Rnf146 Atp6ap2

Genes annotated directly: involved in, IEA; ISO (18):
- Adgra2 (adhesion G protein-coupled receptor A2)
- Adnp (activity-dependent neuroprotector homeobox)
- Amer1 (APC membrane recruitment protein 1)
- Bambi (BMP and activin membrane-bound inhibitor)
- Ccar2 (cell cycle and apoptosis regulator 2)
- Col1a1 (collagen type I alpha 1 chain)
- Dkk2 (dickkopf WNT signaling pathway inhibitor 2)
- Lrrk2 (leucine-rich repeat kinase 2)
- Ptk7 (protein tyrosine kinase 7)
- Reck (reversion-inducing-cysteine-rich protein with kazal motifs)
- Rnf220 (ring finger protein 220)
- Usp34 (ubiquitin specific peptidase 34)
- Usp46 (ubiquitin specific peptidase 46)
- Usp47 (ubiquitin specific peptidase 47)
- Vcp (valosin-containing protein)
- Vps35 (VPS35 retromer complex component)
- Wdr20 (WD repeat domain 20)
- Wls (Wnt ligand secretion mediator)

Genes annotated directly: involved in, IBA (11):
Csnk1g3, Ankrd66, Csnk1g2, Zranb1, Rspo4, Lypd6, Ppm1b, Tmem198b, Ppm1n, Csnk1g1, Peg12

Genes annotated directly: acts upstream of, ISO (8):
LOC100364427, Rps12l7, Rps12l2, Rps12, Rps12l12, Rps12l1, LOC120100003, Rps12l8

Genes annotated directly: involved in, IBA; ISO (5):
- Ppm1a (protein phosphatase, Mg2+/Mn2+ dependent, 1A)
- Frat1 (FRAT regulator of WNT signaling pathway 1)
- Ubr5 (ubiquitin protein ligase E3 component n-recognin 5)
- Csnk1d (casein kinase 1, delta)
- Xiap (X-linked inhibitor of apoptosis)
